# raps-insc complex

Organism: Macaca mulatta
Source: Gene Ontology annotations
Aspect: cellular component
Evidence codes: IEA electronic annotation

Protein complex required for the asymmetric division of neuroblasts in Drosophila. Coordinates asymmetric localization of cell fate determinants with orientation of the mitotic spindle resulting in different daughter cells upon division. Localizes at the apical cortex of the neuroblast: Raps maintains, but does not initiate, Insc apically, while Insc segregates Raps asymmetrically. Complex appears to be conserved in mammals (composed of INSC and GPSM1 or GPSM2).

Genes annotated directly (2):
- GPSM2 (G protein signaling modulator 2): part of, IEA
- INSC (INSC spindle orientation adaptor protein): part of, IEA

Identifier: GO:1990499
Synonyms: partner of inscuteable-inscuteable complex; Rapsynoid-Inscuteable complex
Parent terms: is a protein-containing complex; part of apical cortex
